PD086028
Homo sapiens, Probes & Drugs

Targets (16):
- L3MBTL1 (L3MBTL histone methyl-lysine binding protein 1): biochemical pActivity 5.45
- UBA2 (ubiquitin like modifier activating enzyme 2): biochemical pActivity 6.06
- IMPA1 (inositol monophosphatase 1): biochemical pActivity 5.55
- PTPN11 (protein tyrosine phosphatase non-receptor type 11): biochemical pActivity 4.9
- POLB (DNA polymerase beta): biochemical pActivity 5.05
- HPGD (15-hydroxyprostaglandin dehydrogenase): biochemical pActivity 5.15
- FFP: biochemical pActivity 4.4
- ATM (ATM serine/threonine kinase): biochemical pActivity 4.65
- M1AAP: biochemical pActivity 4.44
- BLM (BLM RecQ like helicase): biochemical pActivity 5.35
- UBE2I (ubiquitin conjugating enzyme E2 I): biochemical pActivity 5.37
- TGR: biochemical pActivity 4.9
- FBXO3 (F-box protein 3): biochemical pActivity 6.85
- RORC (RAR related orphan receptor C): biochemical pActivity 4.7
- SAE1 (SUMO1 activating enzyme subunit 1): biochemical pActivity 6.06
- HSP90AA1 (heat shock protein 90 alpha family class A member 1): biochemical pActivity 5.79
